Organism: Xenopus tropicalis
Source: Alliance of Genome Resources disease annotations
Evidence codes: IEA electronic annotation

Associated genes (1):
- plod3 (procollagen-lysine, 2-oxoglutarate 5-dioxygenase 3): implicated via orthology, IEA based on PLOD3 (Hsa)

Disease: BCARD syndrome
A connective tissue disease characterized by bone abnormalities, including low bone mineral density, scoliosis, contractures of the fingers and other joints, prominent knees, and rare pathologic fractures; cataract and other ocular abnormalities, including high myopia, optically empty vitreous, and risk for retinal detachment; risk of arterial rupture due to vascular aneurysm or dissection; and sensorineural deafness that has material basis in homozygous or compound heterozygous mutation in the PLOD3 gene on chromosome 7q22.
Identifier: DOID:0061197
Synonyms: BCARD; BONE ABNORMALITIES, CATARACT, ARTERIAL RUPTURE, AND DEAFNESS; bone fragility with contractures, arterial rupture, and deafness; LH3 Deficiency; Lysyl Hydroxylase 3 Deficiency; PLOD3-RELATED CONDITION
Parent terms: is a autosomal recessive disease; is a connective tissue disease; is a Contracture; is a Spontaneous Rupture
